Organism: Homo sapiens
Source: Gene Ontology annotations
Aspect: molecular function
Evidence codes: EXP inferred from experiment; IBA biological aspect of ancestor; IDA direct assay; IEA electronic annotation; ISS sequence or structural similarity; TAS traceable author statement

Genes annotated directly (8):
- GGT6 (gamma-glutamyltransferase 6): enables, IEA; ISS
- GGT1 (gamma-glutamyltransferase 1): enables, IDA PMID:20622017; IDA PMID:21447318; IDA PMID:23682772; IDA PMID:24047895; 3 more
- GGT7 (gamma-glutamyltransferase 7): enables, IEA; ISS; IBA
- GGTLC1 (gamma-glutamyltransferase light chain 1): enables, IEA
- GGT3P (gamma-glutamyltransferase 3 pseudogene): enables, IEA; ISS; IBA
- GGTLC3 (gamma-glutamyltransferase light chain family member 3): enables, IEA
- GGTLC2 (gamma-glutamyltransferase light chain 2): enables, IEA
- GGT5 (gamma-glutamyltransferase 5): enables, IDA PMID:1676842; EXP PMID:21447318; IEA; IBA

Shown not to apply (1):
- GGT2P (gamma-glutamyltransferase 2, pseudogene): enables, IDA PMID:23682772

GO term: glutathione gamma-glutamate hydrolase
Catalysis of the reaction: glutathione + H2O = L-cysteinylglycine + L-glutamate.
Identifier: GO:0036374
Synonyms: glutathione hydrolase activity
Parent terms: is a omega peptidase activity; is a threonine-type peptidase activity
